Set: Glucosephosphate Dehydrogenase Deficiency
Species: Homo sapiens
Database: Harmonizome dataset HuGE Navigator Gene-Phenotype Associations
Description: A carbohydrate metabolic disorder that is characterised by abnormally low levels of glucose-6-phosphate dehydrogenase (abbreviated G6PD or G6PDH). (Human Disease Ontology, DOID_2862)
Set type: phenotype
Association: gene-phenotype associations by automated GWAS curation
Measurement: genetic association by text-mining

Genes (21):
- ABO (ABO, alpha 1-3-N-acetylgalactosaminyltransferase and alpha 1-3-galactosyltransferase)
- ADCY9 (adenylate cyclase 9)
- ANXA2 (annexin A2)
- F2 (coagulation factor II, thrombin)
- F5 (coagulation factor V)
- G6PD (glucose-6-phosphate dehydrogenase)
- HBA1 (hemoglobin subunit alpha 1)
- HBB (hemoglobin subunit beta)
- HP (haptoglobin)
- IFNG (interferon gamma)
- IL10 (interleukin 10)
- IL6 (interleukin 6)
- MTHFR (methylenetetrahydrofolate reductase)
- NOS2 (nitric oxide synthase 2)
- SLCO1B1 (solute carrier organic anion transporter family member 1B1)
- SLCO6A1 (solute carrier organic anion transporter family member 6A1)
- TEK (TEK receptor tyrosine kinase)
- TGFB1 (transforming growth factor beta 1)
- TGFBR3 (transforming growth factor beta receptor 3)
- TNF (tumor necrosis factor)
- UGT1A1 (UDP glucuronosyltransferase family 1 member A1)
